Lethargy
Homo sapiens, DisGeNET, all sources

UMLS: C0023380
Class: Sign or Symptom

Score 0.3 or more (4):
- ABAT (4-aminobutyrate aminotransferase)
- IL1B (interleukin 1 beta)
- ATG5 (autophagy related 5)
- ATG7 (autophagy related 7)

Score 0.1 to 0.3 (142):
AMT, DPYD, GLDC, ACADL, ACADM, ACADS, ACADSB, ACADVL, ALDOB, SLC25A4, ASL, ASPA, ASS1, ATP5F1D, AVP, BCKDHA, BCKDHB, BTD, CA5A, SLC25A20, CPS1, CPT1A, CPT2, CYP11B2, CYP24A1,
DBT, DLD, DPYS, EIF2B1, FBP1, GABRB2, GALT, GCH1, GCSH, GK, GYS2, H3-3A, HADHA, HADHB, HADH, HLCS, HMBS, HMGCL, HNF4A, IVD, KCNJ11, KRT8, KRT18, MEN1, MT-ND1,
MT-ND2, MT-ND3, MTRR, MT-TT, MMUT, NDUFA1, NDUFA6, NDUFB3, NDUFB9, NDUFB10, NDUFS1, NDUFS2, NDUFS3, NDUFV1, NDUFS4, NDUFS6, NDUFS8, NDUFV2, OTC, PRDX1, PCCA, PCCB, PDHA1, POLG, PURA,
ABCD4, RYR1, SLC1A2, SLC2A1, SLC4A1, SLC5A5, SLC22A5, ABCC8, HNF1A, TCN2, TH, TLR3, UCP2, PAX8, NAA10, EIF2B4, EIF2B3, EIF2B2, EIF2B5, SLC7A7, USP8, SLC25A13, SLC25A15, SLC19A2, POLG2,
USP18, ATP13A2, NDUFAF3, MMACHC, NFU1, MMADHC, NDUFAF4, TBK1, RRM2B, MRPS16, NDUFAF1, TIMMDC1, NBAS, NDUFB11, BNC2, NDE1, RMND1, PHIP, FOXRED1, SLC39A4, NAXD, LMBRD1, TMEM126B, TWNK, MCCC1,
HAMP, SLC25A19, CDH23, MCCC2, NDUFAF5, SLC25A22, NUBPL, LYRM7, NDUFAF2, NDUFA11, HJV, SIK1, NAGS, MMAA, MMAB, NDUFS7, BOLA3

Score below 0.1, mostly text-mined (14):
CACNA1A, CACNB4, CAMP, CRP, HFE, IFNG, IL1A, KCNMA1, LEP, S100B, SFRP2, SLAMF1, TGFB1, TES
